Gene set: dominantnegative
Species: Homo sapiens
Database: Harmonizome dataset GeneRIF Biological Term Annotations
Set type: biological term
Association: gene-biological term associations from literature-supported statements describing functions of genes
Measurement: association by literature curation

Genes (181):
ABCC8, ACVR1, ADAM10, ADIPOQ, ADRB2, AKAP12, AKAP9, ALDH2, ALX4, AOC3, APEX1, AQP2, ARR3, ARRB1, ARRB2, ATM, AXIN1, BAX, BIRC5, BRF1, BTK, CACNA1A, CAMK4, CASR, CAV1,
CCL2, CCNDBP1, CD44, CDC6, CDH13, CFTR, CHEK2, CHMP3, CHRNA7, COL10A1, COL4A1, COL7A1, CPT2, CREBBP, CTNNB1, CUL5, DAPK1, DCP1A, DES, DIAPH1, DKK3, DLL1, DSP, EDN1, EGFR,
EGR2, EIF2AK3, ELOVL4, EPS8, ERBB2, ESR1, EYA1, FADD, FOXL2, FOXM1, FOXO3, FOXO4, GATA3, GCM2, GGT1, GJA1, GJB2, GLI2, GLRA1, GNRHR, GSK3B, GUCA1A, HCST, HELB, HIF1A,
HLA-DRB1, HNF1A, HNF4A, HSF1, HSPB1, IFNGR1, IGF1, IGF1R, IRAK1, IRF3, IRF6, ITGA5, ITGB1, JAK3, KCNC1, KCNH2, KCNJ2, KCNK18, KCNMA1, KCNN3, KCNQ1, KCNQ2, KCNQ4, KLF6, LHX4,
LRRK2, MAP3K7, MAPK1, MAPK10, MAPK3, MED25, MIR192, MMP2, MTMR3, MYC, MYH9, MYL7, MYOC, NOS3, NOTCH1, NR3C1, NR4A1, ORAI1, ORAI3, PAK1, PAK2, PAK4, PATL1, PAX5, PHOX2B,
PKN2, PML, POLB, POU1F1, PPARG, PRKAA2, PRKCD, PRNP, PTEN, PTPN11, RAC1, RANGRF, RARA, RELB, RET, RHOA, RNF14, RXFP1, S100A13, SALL4, SGK1, SHANK2, SKIL, SLC19A1, SOCS1,
SOCS3, SOX18, SPOP, SRF, STAT3, SYCP3, TERT, TFAP2B, TFDP1, TLR3, TNF, TOR1B, TP53, TRAF2, TRAF3, TSC2, TSC22D1, TSHR, TYROBP, UBE2C, UCP3, UMOD, USF1, USF2, VAPB,
VIM, WT1, XBP1, ZBTB16, ZFP36, ZPBP
